Organism: Homo sapiens
Source: LncTarD

Positively regulated targets (2):
- SELL (selectin L): Breast cancer, cell proliferation(+);cell migration(+);cell invasion(+); PMID 32352014
- CD2 (CD2 molecule): Breast cancer, cell proliferation(+);cell migration(+);cell invasion(+); PMID 32352014

Negatively regulated targets (1):
- IL1R2 (interleukin 1 receptor type 2): Myocardial ischemia and reperfusion injury, cell proliferation(+);apoptosis process(+); PMID 33057899

Regulator (lncRNA or gene): A2M-AS1 (A2M antisense RNA 1)
